AB80 (BRCA1)
Homo sapiens, Harmonizome dataset NURSA Protein Complexes

Set type: protein complex
Association: protein-protein complex associations by identification of protein in complex recovered using IP-MS
Measurement: protein complex by immuno-precipitation followed by mass spectrometry

Genes (607):
ABCF1, ABRAXAS1, ACACB, ACADVL, ACTA1, ACTB, ACTC1, ACTG1, ACTG2, ACTL6A, ACTN4, ADAR, AHCTF1, AHNAK, AIFM1, AKAP13, AKAP8L, ALDOA, ALYREF, ANAPC1, ANAPC10, ANAPC16, ANAPC2, ANAPC4, ANAPC5,
ANAPC7, ANLN, ANXA1, ANXA2, API5, ARF1, ARFGAP2, ARFGAP3, ARHGEF2, ARHGEF6, ARHGEF7, ASPH, ATAD3A, ATAD3B, ATF7IP, ATP1A1, ATP2A1, ATP5F1C, ATP5PO, BABAM1, BABAM2, BACC1, BAG6, BAIAP2L1, BARD1,
BHLHE40, BLM, BRCA1, BRCA2, BRCC3, BRIP1, BRIX1, BUB3, C4B, CALCOCO1, CALU, CANX, CAPRIN1, CAPZA1, CAPZB, CCAR1, CCAR2, CCT2, CCT3, CCT4, CCT6A, CD2AP, CDC16, CDC23, CDC27,
CDC42EP4, CDC5L, CDC6, CDK9, CFL1, CHD4, CHD8, CHTF18, CKAP4, CKAP5, CLASP1, CLASP2, CLIC1, CLTC, CLTCL1, CNN2, CNOT1, CNOT2, CNOT3, CNOT7, COIL, COPZ1, CPS1, CPSF6, CPT1A,
CRBN, CREB3L2, CSE1L, CSNK1A1, CSRP1, CTNND1, CTTN, CUL1, CUL4A, DCD, DDB1, DDIT4, DDX17, DDX18, DDX21, DDX23, DDX39A, DDX3X, DDX3Y, DDX46, DDX5, DDX50, DDX52, DECR1, DEK,
DHX15, DHX9, DIAPH1, DIAPH3, DIDO1, DIS3, DKC1, DLAT, DLD, DLST, DNAJA1, DNM2, DNMT1, DPY30, DSG1, DSP, DYNC1H1, DYNLL2, EBNA1BP2, ECT2, EEF1A1, EEF1A2, EEF1D, EEF1G, EFTUD2,
EHMT1, EHMT2, EIF2S1, EIF2S3, EIF3B, EIF4A1, EIF4A2, EIF4A3, ELAVL1, EMD, ENO1, EPRS1, EWSR1, EXOSC10, EXOSC2, EXOSC6, EXOSC9, FASN, FBL, FBLL1, FBXO28, FEN1, FHL3, FIP1L1, FLNA,
FLNB, FLNC, FTH1, FTSJ3, FUBP3, FUS, FZR1, GAPDH, GAPVD1, GAR1, GATAD2A, GATAD2B, GCN1, GET4, GGA1, GIT1, GIT2, GOLGA2, GPI, GREB1L, GRID2, GTF2I, GTF3C1, GTF3C2, GTF3C3,
GTF3C5, GTSE1, H1-1, H1-10, H1-3, H2AC8, H2AZ2, H2BC10, H2BC21, H4C16, HACD3, HADHA, HADHB, HARS1, HARS2, HCFC1, HDAC1, HELLS, HIP1, HLTF, HNRNPA0, HNRNPA1, HNRNPA1L2, HNRNPA2B1, HNRNPA3,
HNRNPAB, HNRNPC, HNRNPD, HNRNPF, HNRNPH1, HNRNPH2, HNRNPH3, HNRNPK, HNRNPM, HNRNPR, HNRNPU, HNRNPUL2, HPCAL1, HRNR, HSP90AA1, HSP90AB1, HSP90B1, HSPA1A, HSPA1B, HSPA1L, HSPA2, HSPA5, HSPA6, HSPA8, HSPA9,
HSPB1, HSPD1, ILF2, ILF3, IMMT, INTS1, IQGAP1, JUP, KHDRBS1, KIAA1191, KIF23, KIFC1, KPNA1, KPNB1, LAD1, LDHA, LDHB, LDLR, LIG3, LIMA1, LMNA, LMNB1, LMNB2, LMO7, LRPPRC,
LRRC59, MAD1L1, MAGED2, MAP2K2, MAP2K7, MAP4, MAP7, MARS1, MATR3, MCM3, MDC1, MED24, MED4, MKI67, MLH1, MORF4L1, MRE11, MRM3, MRPS22, MSH2, MSH6, MTA2, MTDH, MTREX, MYBBP1A,
MYH9, MYL6, NACA, NAT10, NBN, NCOR1, NDRG1, NELFA, NFATC2IP, NGDN, NHP2, NMNAT1, NOL6, NOLC1, NONO, NOP2, NOP56, NOP58, NPM1, NUCLEOLIN, NUDT21, NUMA1, NUP153, NUP210, NUP43,
NXF1, OGDH, PAK2, PALB2, PARP1, PATL1, PBRM1, PCBP1, PCBP2, PCMT1, PCMTD1, PCMTD2, PDCD10, PDCD11, PDCD6, PDHA1, PDHB, PDIA3, PDIA4, PDIA6, PFKP, PFN1, PGAM1, PGAM5, PGK1,
PHB1, PHB2, PHF8, PHGDH, PKM, PLEKHG3, PLOD3, PNO1, POLD1, POLDIP3, POLR1A, POLR1C, POLR1E, POLR2E, PPIA, PPIB, PPP1CC, PPP1R10, PRAG1, PRC1, PRDX1, PRDX2, PRDX6, PRKDC, PRPF19,
PRPF3, PRPF40A, PRPF6, PRPF8, PSMC2, PSMC6, PSMD14, PSMD2, PSME3, PSPC1, PTBP1, PTPRO, PUF60, PUM1, RAB33B, RACGAP1, RAD50, RAD51, RAD51AP1, RALY, RAN, RANBP2, RANGAP1, RAVER1, RB1CC1,
RBBP4, RBBP8, RBM10, RBM14, RBM15, RBM25, RBM28, RBM39, RBMX, RBMXL1, RCN1, RCOR1, RFC1, RFC2, RFC3, RFC4, RFC5, RFX5, RFXAP, RIF1, RPL10, RPL10A, RPL11, RPL12, RPL13,
RPL14, RPL17P39, RPL18, RPL19, RPL21, RPL22, RPL24, RPL27, RPL28, RPL3, RPL30, RPL31, RPL34, RPL35, RPL4, RPL6, RPL7, RPL7A, RPL8, RPL9, RPLP0, RPLP1, RPLP2, RPN1, RPP38,
RPRD2, RPS13, RPS14, RPS17, RPS18, RPS19, RPS2, RPS20, RPS23, RPS25, RPS27A, RPS3, RPS3A, RPS4X, RPS4Y1, RPS6, RPS8, RPS9, RRBP1, RRM2, RRN3, RRP12, RRP1B, RUFY1, RUFY2,
RUVBL1, RUVBL2, RXRB, S100A9, SAFB2, SART1, SCAF8, SEPTIN2, SEPTIN7, SEPTIN9, SERBP1, SET, SETDB1, SF3A1, SF3B1, SF3B2, SF3B3, SFPQ, SIN3A, SLC22A7, SLC25A3, SLC25A4, SLC25A5, SLC25A6, SLTM,
SMARCA4, SMARCA5, SMARCB1, SMARCC2, SMC1A, SMC2, SMC3, SMC4, SND1, SNRNP200, SNRNP40, SNRPA, SNRPD3, SNRPE, SNU13, SPTAN1, SPTBN1, SRP14, SRRM2, SRSF1, SRSF3, SRSF7, SRSF9, SSBP1, SSBP2,
SSBP4, STMN1, SYMPK, SYNCRIP, TAF10, TAF15, TAF6, TAF9, TANC1, TANC2, TARDBP, TBL1XR1, TBL2, TBL3, TCOF1, TCP1, TECR, TERF1, TFAP4, TFCP2, TFCP2L1, TIMM50, TJP1, TKT, TMPO,
TOP1, TOP1MT, TOP2A, TOP2B, TOPBP1, TOX4, TP53BP1, TPI1, TPX2, TRIM21, TRIM28, TRIM33, TRIP12, TRIP13, TRRAP, TTF2, TUBA1B, TUBA1C, TUBA3E, TUBA4A, TUBB, TUBB2A, TUBB3, TUBB4B, TUBB6,
TUBGCP3, TXN, U2AF1, U2AF2, U2SURP, UBA1, UBAP2L, UBE2N, UBP1, UBTF, UIMC1, UNC13C, USP39, VDAC2, VIM, VPS52, WDR5, WDR74, WDR77, WIZ, WRNIP1, XPO1, XRCC5, XRCC6, YEATS4,
YWHAB, YWHAE, YWHAG, YWHAZ, ZBTB40, ZFR, ZNF326
